CYP2B6 (Homo sapiens): relations recorded in curated interaction databases

CYP2B6 interacts with ATP2B2 (IntAct/BioGRID) [PMID 28514442, 33961781]; ATP2B3 (IntAct/BioGRID) [PMID 28514442, 33961781]; ATP2B4 (IntAct/BioGRID) [PMID 28514442, 33961781]; DDI2 (BioGRID) [PMID 33961781]; DHRS4 (IntAct/BioGRID) [PMID 28514442, 33961781]; HMGB3 (IntAct/BioGRID) [PMID 30021884]; HNF4A (BIND) [PMID 14988562]; RIC8B (BioGRID) [PMID 33961781].